# Axenfeld-Rieger Syndrome, Type 1

Organism: Homo sapiens
Source: DisGeNET, all sources
Class: Disease or Syndrome

Score 0.3 or more (4):
PITX2, COL4A1, FOXC1, PAX6

Score below 0.1, mostly text-mined (3):
EGF, FOLH1, PACC1

UMLS: C3714873
